Phenotype: viable vegetative cell population (part 6 of 16)
Species: Schizosaccharomyces pombe
Database: PomBase single-locus phenotype annotations
Description: A cell population phenotype in which cells in the population are viable in the vegetative growth phase of the life cycle.
Identifier: FYPO:0002060
Synonyms: viable cell population during vegetative growth
Parent terms: is a viable cell population
Child terms with annotated genes: slow vegetative cell population growth (453); decreased vegetative cell population growth (2666); normal vegetative cell population growth (1243); normal vegetative cell population growth rate (105)
Further genes annotated only to more specific terms: 364

Genes whose perturbation gives this phenotype, continued:
- tls1: tls1delta (deletion, microscopy) PMID:20473289; tls1delta (deletion, microscopy) PMID:23697806
- ctf18: ctf18delta (deletion, microscopy) PMID:20473289; ctf18delta (deletion, microscopy) PMID:23697806; ctf18delta (deletion, cell growth assay) PMID:12618370
- btb1: btb1delta (deletion, microscopy) PMID:20473289; btb1delta (deletion, microscopy) PMID:23697806
- SPOM_SPCC1020.07: SPCC1020.07delta (deletion, microscopy) PMID:20473289; SPCC1020.07delta (deletion, microscopy) PMID:23697806
- mod5: mod5delta (deletion, microscopy) PMID:20473289; mod5delta (deletion, microscopy) PMID:23697806; mod5delta (deletion, cell growth assay) PMID:12789340
- atg3: atg3delta (deletion, microscopy) PMID:20473289; atg3delta (deletion, microscopy) PMID:23697806
- hsr1: hsr1delta (deletion, microscopy) PMID:20473289; hsr1delta (deletion, microscopy) PMID:23697806
- cox17: cox17delta (deletion, microscopy) PMID:20473289; cox17delta (deletion, microscopy) PMID:23697806
- pfd2: pfd2delta (deletion, microscopy) PMID:20473289; pfd2delta (deletion, microscopy) PMID:23697806
- hel2: rqt1delta (deletion, microscopy) PMID:20473289; rqt1delta (deletion, microscopy) PMID:23697806
- par2: par2delta (deletion, microscopy) PMID:20473289; par2delta (deletion, microscopy) PMID:23697806
- SPOM_SPAC1296.01C: SPAC1296.01cdelta (deletion, microscopy) PMID:20473289; SPAC1296.01cdelta (deletion, microscopy) PMID:23697806
- rev7: rev7delta (deletion, microscopy) PMID:20473289; rev7delta (deletion, microscopy) PMID:23697806
- SPOM_SPBC1652.02 (APC amino acid transporter): SPBC1652.02delta (deletion, microscopy) PMID:20473289; SPBC1652.02delta (deletion, microscopy) PMID:23697806
- rps1401: rps1401delta (deletion, microscopy) PMID:20473289; rps1401delta (deletion, microscopy) PMID:23697806
- cid12: cid12delta (deletion, microscopy) PMID:20473289; cid12delta (deletion, microscopy) PMID:23697806
- SPOM_SPBC146.02: SPBC146.02delta (deletion, microscopy) PMID:20473289; SPBC146.02delta (deletion, microscopy) PMID:23697806
- aim22: aim22delta (deletion, microscopy) PMID:20473289; aim22delta (deletion, microscopy) PMID:23697806
- pof5: pof5delta (deletion, microscopy) PMID:20473289; pof5delta (deletion, microscopy) PMID:23697806
- sir1: sir1delta (deletion, microscopy) PMID:20473289; sir1delta (deletion, microscopy) PMID:23697806
- SPOM_SPBC17A3.08: SPBC17A3.08delta (deletion, microscopy) PMID:20473289; SPBC17A3.08delta (deletion, microscopy) PMID:23697806
- mis20: mis20delta (deletion, microscopy) PMID:20473289; mis20delta (deletion, microscopy) PMID:23697806; mis20delta (deletion, microscopy) PMID:24774534
- SPOM_SPAC3A11.11C: SPAC3A11.11cdelta (deletion, microscopy) PMID:20473289; SPAC3A11.11cdelta (deletion, microscopy) PMID:23697806
- otu2: otu2delta (deletion, microscopy) PMID:20473289; otu2delta (deletion, microscopy) PMID:23697806
- SPOM_SPCC736.13: SPCC736.13delta (deletion, microscopy) PMID:20473289; SPCC736.13delta (deletion, microscopy) PMID:23697806
- crs1: crs1delta (deletion, microscopy) PMID:20473289; crs1delta (deletion, microscopy) PMID:23697806; crs1delta (deletion, cell growth assay) PMID:16615890
- SPOM_SPAC27E2.01: SPAC27E2.01delta (deletion, microscopy) PMID:20473289; SPAC27E2.01delta (deletion, microscopy) PMID:23697806
- pyp3: pyp3delta (deletion, microscopy) PMID:20473289; pyp3delta (deletion, microscopy) PMID:23697806
- mfc1: mfc1delta (deletion, microscopy) PMID:20473289; mfc1delta (deletion, microscopy) PMID:23697806
- mac1: mac1delta (deletion, microscopy) PMID:20473289; mac1delta (deletion, microscopy) PMID:23697806; mac1delta (deletion, cell growth assay) PMID:12206652
- rga7: rga7delta (deletion, microscopy) PMID:20473289; rga7delta (deletion, microscopy) PMID:23697806; rga7delta (deletion, cell growth assay) PMID:21885283; 1 more
- atb2: atb2delta (deletion, microscopy) PMID:20473289; atb2delta (deletion, microscopy) PMID:23697806; atb2-983 (amino_acid_mutation, Not assayed or wild type, cell growth assay) PMID:16394105
- ppm2: ppm2delta (deletion, microscopy) PMID:20473289; ppm2delta (deletion, microscopy) PMID:23697806
- efm2: efm2delta (deletion, microscopy) PMID:20473289; efm2delta (deletion, microscopy) PMID:23697806; efm2delta (deletion, cell growth assay) PMID:12442907
- ubi3: ubi3delta (deletion, microscopy) PMID:20473289; ubi3delta (deletion, microscopy) PMID:23697806
- grh1: grh1delta (deletion, microscopy) PMID:20473289; grh1delta (deletion, microscopy) PMID:23697806
- rpl14: rpl14delta (deletion, microscopy) PMID:20473289; rpl14delta (deletion, microscopy) PMID:23697806
- ede1: ede1delta (deletion, microscopy) PMID:20473289; ede1delta (deletion, microscopy) PMID:23697806
- rhb1 (Rheb GTPase Rhb1): rhb1-Q64L (amino_acid_mutation, Overexpression, cell growth assay) PMID:10835385
- mug161: mug161delta (deletion, microscopy) PMID:20473289; mug161delta (deletion, microscopy) PMID:23697806
- ima1: ima1delta (deletion, microscopy) PMID:20473289; ima1delta (deletion, microscopy) PMID:23697806
- psu2: psu2delta (deletion, microscopy) PMID:20473289; psu2delta (deletion, microscopy) PMID:23697806
- ura3: ura3delta (deletion, microscopy) PMID:20473289; ura3delta (deletion, microscopy) PMID:23697806
- arv1: arv1delta (deletion, microscopy) PMID:20473289; arv1delta (deletion, microscopy) PMID:23697806
- ips1: ips1delta (deletion, microscopy) PMID:20473289; ips1delta (deletion, microscopy) PMID:23697806
- glt1: glt1delta (deletion, microscopy) PMID:20473289; glt1delta (deletion, microscopy) PMID:23697806
- SPOM_SPAC1F7.11C: SPAC1F7.11cdelta (deletion, microscopy) PMID:20473289; SPAC1F7.11cdelta (deletion, microscopy) PMID:23697806
- trm401: trm401delta (deletion, microscopy) PMID:20473289; trm401delta (deletion, microscopy) PMID:23697806
- apl3: apl3delta (deletion, microscopy) PMID:20473289; apl3delta (deletion, microscopy) PMID:23697806
- eap1: eap1delta (deletion, microscopy) PMID:20473289; eap1delta (deletion, microscopy) PMID:23697806
- tim8: tim8delta (deletion, microscopy) PMID:20473289; tim8delta (deletion, microscopy) PMID:23697806
- rps602: rps602delta (deletion, microscopy) PMID:20473289; rps602delta (deletion, microscopy) PMID:23697806
- SPOM_SPAC16E8.13: SPAC16E8.13delta (deletion, microscopy) PMID:20473289; SPAC16E8.13delta (deletion, microscopy) PMID:23697806
- SPOM_SPBC1778.07: SPBC1778.07delta (deletion, microscopy) PMID:20473289; SPBC1778.07delta (deletion, microscopy) PMID:23697806
- SPOM_SPAC323.07C: SPAC323.07cdelta (deletion, microscopy) PMID:20473289; SPAC323.07cdelta (deletion, microscopy) PMID:23697806
- srr1: srr1delta (deletion, microscopy) PMID:20473289; srr1delta (deletion, microscopy) PMID:23697806
- zip3: zip3delta (deletion, microscopy) PMID:20473289; zip3delta (deletion, microscopy) PMID:23697806
- abc1 (ABC transmembrane transporter Abc1/Ybt1): abc1delta (deletion, microscopy) PMID:20473289; abc1delta (deletion, microscopy) PMID:23697806; abc1delta (deletion, cell growth assay) PMID:16849797
- pdc2: pdc2delta (deletion, microscopy) PMID:20473289; pdc2delta (deletion, microscopy) PMID:23697806
- abp2: abp2delta (deletion, microscopy) PMID:20473289; abp2delta (deletion, microscopy) PMID:23697806
- SPOM_SPAC18G6.13: eas1delta (deletion, microscopy) PMID:20473289; eas1delta (deletion, microscopy) PMID:23697806
- SPOM_SPAC3C7.04: SPAC3C7.04delta (deletion, microscopy) PMID:20473289; SPAC3C7.04delta (deletion, microscopy) PMID:23697806
- SPOM_SPCC162.03: SPCC162.03delta (deletion, microscopy) PMID:20473289; SPCC162.03delta (deletion, microscopy) PMID:23697806
- myo2: myo2-E1 (amino_acid_mutation, Not assayed or wild type, cell growth assay) PMID:9649519; myo2-E1 (amino_acid_mutation, Not assayed or wild type, cell growth assay) PMID:10022828
- grp1: grp1delta (deletion, microscopy) PMID:20473289; grp1delta (deletion, microscopy) PMID:23697806
- ilv3: ilv3delta (deletion, microscopy) PMID:20473289; ilv3delta (deletion, microscopy) PMID:23697806
- coa5: coa5delta (deletion, microscopy) PMID:20473289; coa5delta (deletion, microscopy) PMID:23697806
- fnp1: fnp1delta (deletion, microscopy) PMID:20473289; fnp1delta (deletion, microscopy) PMID:23697806
- ste7: sms1delta (deletion, microscopy) PMID:20473289; sms1delta (deletion, microscopy) PMID:23697806
- etf1: etf1delta (deletion, microscopy) PMID:20473289; etf1delta (deletion, microscopy) PMID:23697806
- gep4: gep4delta (deletion, microscopy) PMID:20473289; gep4delta (deletion, microscopy) PMID:23697806
- SPOM_SPCC16A11.03C: SPCC16A11.03cdelta (deletion, microscopy) PMID:20473289; SPCC16A11.03cdelta (deletion, microscopy) PMID:23697806
- fep1: fep1delta (deletion, microscopy) PMID:20473289; fep1delta (deletion, microscopy) PMID:23697806
- lig4 (DNA repair ligase Lig4): lig4delta (deletion, microscopy) PMID:20473289; lig4delta (deletion, microscopy) PMID:23697806; lig4delta (deletion, cell growth assay) PMID:27168121
- SPOM_SPAC17A2.10C: SPAC17A2.10cdelta (deletion, microscopy) PMID:20473289; SPAC17A2.10cdelta (deletion, microscopy) PMID:23697806
- hsp3105 (ThiJ domain protein, glyoxylase III): hsp3105delta (deletion, microscopy) PMID:20473289; hsp3105delta (deletion, microscopy) PMID:23697806
- rpn10: rpn10delta (deletion, microscopy) PMID:20473289; rpn10delta (deletion, microscopy) PMID:23697806
- pdk1 (serine/threonine protein kinase Ppk21/Pdk1): pdk1delta (deletion, microscopy) PMID:20473289; pdk1delta (deletion, microscopy) PMID:23697806
- ctf8: ctf8delta (deletion, microscopy) PMID:20473289; ctf8delta (deletion, microscopy) PMID:23697806
- oxa101: oxa101delta (deletion, microscopy) PMID:20473289; oxa101delta (deletion, microscopy) PMID:23697806; oxa101delta (deletion, cell growth assay) PMID:10712694
- dfg502: dfg502delta (deletion, microscopy) PMID:20473289; dfg502delta (deletion, microscopy) PMID:23697806
- swd3: swd3delta (deletion, microscopy) PMID:20473289; swd3delta (deletion, microscopy) PMID:23697806
- gmh3 (alpha-1,2-galactosyltransferase Gmh3): gmh3delta (deletion, microscopy) PMID:20473289; gmh3delta (deletion, microscopy) PMID:23697806
- arp5 (Ino80 complex actin-like protein Arp5): arp5delta (deletion, microscopy) PMID:20473289; arp5delta (deletion, microscopy) PMID:23697806
- tho5: tho5delta (deletion, microscopy) PMID:20473289; tho5delta (deletion, microscopy) PMID:23697806
- nup155 (nucleoporin, WD repeat Nup155): nup155delta (deletion, microscopy) PMID:20473289; nup155delta (deletion, microscopy) PMID:23697806
- dot2: dot2delta (deletion, microscopy) PMID:20473289; dot2delta (deletion, microscopy) PMID:23697806
- trm2: trm2delta (deletion, microscopy) PMID:20473289; trm2delta (deletion, microscopy) PMID:23697806
- sle1: sle1delta (deletion, microscopy) PMID:20473289; sle1delta (deletion, microscopy) PMID:23697806
- SPOM_SPBC887.08: SPBC887.08delta (deletion, microscopy) PMID:20473289; SPBC887.08delta (deletion, microscopy) PMID:23697806
- opa3: opa3delta (deletion, microscopy) PMID:20473289; opa3delta (deletion, microscopy) PMID:23697806
- guf1: guf1delta (deletion, microscopy) PMID:20473289; guf1delta (deletion, microscopy) PMID:23697806
- trm734: trm734delta (deletion, microscopy) PMID:20473289; trm734delta (deletion, microscopy) PMID:23697806
- vac8: vac8delta (deletion, microscopy) PMID:20473289; vac8delta (deletion, microscopy) PMID:23697806; vac8delta (deletion, cell growth assay) PMID:12618370
- pet1: pet1delta (deletion, microscopy) PMID:20473289; pet1delta (deletion, microscopy) PMID:23697806; pet1delta (deletion, cell growth assay) PMID:16615890
- SPOM_SPAC9.11: SPAC9.11delta (deletion, microscopy) PMID:20473289; SPAC9.11delta (deletion, microscopy) PMID:23697806
- lsb4: lsb4delta (deletion, microscopy) PMID:20473289; lsb4delta (deletion, microscopy) PMID:23697806
- pld1: pld1delta (deletion, cell growth assay) PMID:20519959; pld1delta (deletion, cell growth assay) PMID:27168121
- SPOM_SPBC21C3.06: SPBC21C3.06delta (deletion, microscopy) PMID:20473289; SPBC21C3.06delta (deletion, microscopy) PMID:23697806
- spo20 (phosphatidylinositol/phosphatidylcholine transfer protein Spo20): spo20-KC104 (amino_acid_mutation, Not assayed or wild type, microscopy) PMID:11294895; spo20-H6 (amino_acid_mutation, Not assayed or wild type, cell growth assay) PMID:15569158; spo20delta (deletion, cell growth assay) PMID:20519959; 1 more
- tco89: tco89delta (deletion, microscopy) PMID:20473289; tco89delta (deletion, microscopy) PMID:23697806; tco89delta (deletion, cell growth assay) PMID:22976295
- pth3 (peptide release factor): pth3delta (deletion, microscopy) PMID:20473289; pth3delta (deletion, microscopy) PMID:23697806
- SPOM_SPCC777.03C: SPCC777.03cdelta (deletion, microscopy) PMID:20473289; SPCC777.03cdelta (deletion, microscopy) PMID:23697806
- rec10: rec10delta (deletion, microscopy) PMID:20473289; rec10delta (deletion, microscopy) PMID:23697806
- hem25: hem25delta (deletion, microscopy) PMID:20473289; hem25delta (deletion, microscopy) PMID:23697806
- atg15: atg15delta (deletion, microscopy) PMID:20473289; atg15delta (deletion, microscopy) PMID:23697806
- rhp14: rhp14delta (deletion, microscopy) PMID:20473289; rhp14delta (deletion, microscopy) PMID:23697806; rhp14delta (deletion, cell growth assay) PMID:12618370
- SPOM_SPAC16E8.05C: SPAC16E8.05cdelta (deletion, microscopy) PMID:20473289; SPAC16E8.05cdelta (deletion, microscopy) PMID:23697806
- tpp1: tpp1delta (deletion, microscopy) PMID:20473289; tpp1delta (deletion, microscopy) PMID:23697806
- cmb1 (cytosine-mismatch-binding protein 1): cmb1delta (deletion, microscopy) PMID:20473289; cmb1delta (deletion, microscopy) PMID:23697806; cmb1delta (deletion, cell growth assay) PMID:9804804
- scs2: scs2delta (deletion, microscopy) PMID:20473289; scs2delta (deletion, microscopy) PMID:23697806
- yop1: yop1delta (deletion, microscopy) PMID:20473289; yop1delta (deletion, microscopy) PMID:23697806
- pex1 (AAA family ATPase Pex1): pex1delta (deletion, microscopy) PMID:20473289; pex1delta (deletion, microscopy) PMID:23697806
- SPOM_SPAC8C9.04: SPAC8C9.04delta (deletion, microscopy) PMID:20473289; SPAC8C9.04delta (deletion, microscopy) PMID:23697806
- pxl1: pxl1delta (deletion, microscopy) PMID:20473289; pxl1delta (deletion, microscopy) PMID:23697806; pxl1delta (deletion, cell growth assay) PMID:18256290; 1 more
- dal51 (dipeptide transmembrane transporter Dal51): dal51delta (deletion, microscopy) PMID:20473289; dal51delta (deletion, microscopy) PMID:23697806
- rdl2 (thiosulfate sulfurtransferase Rdl2): rdl2delta (deletion, microscopy) PMID:20473289; rdl2delta (deletion, microscopy) PMID:23697806
- pof12: pof12delta (deletion, microscopy) PMID:20473289; pof12delta (deletion, microscopy) PMID:23697806
- SPOM_SPAC23C11.07: SPAC23C11.07delta (deletion, microscopy) PMID:20473289; SPAC23C11.07delta (deletion, microscopy) PMID:23697806
- duc2: duc2delta (deletion, microscopy) PMID:20473289; duc2delta (deletion, microscopy) PMID:23697806
- omh3: omh3delta (deletion, microscopy) PMID:20473289; omh3delta (deletion, microscopy) PMID:23697806
- rhp7: rhp7delta (deletion, microscopy) PMID:20473289; rhp7delta (deletion, microscopy) PMID:23697806
- izh2: izh2delta (deletion, microscopy) PMID:20473289; izh2delta (deletion, microscopy) PMID:23697806
- swc3 (Swr1 complex histone chaperone module subunit Swc3): swc3delta (deletion, microscopy) PMID:20473289; swc3delta (deletion, microscopy) PMID:23697806
- ptc3: ptc3::ura4+ (disruption, Not assayed or wild type, cell growth assay) PMID:7859738; ptc3delta (deletion, microscopy) PMID:20473289; ptc3delta (deletion, microscopy) PMID:23697806
- ntu2: ntu2delta (deletion, microscopy) PMID:20473289; ntu2delta (deletion, microscopy) PMID:23697806
- gga21: gga21delta (deletion, microscopy) PMID:20473289; gga21delta (deletion, microscopy) PMID:23697806
- atg8: atg8delta (deletion, microscopy) PMID:20473289; atg8delta (deletion, microscopy) PMID:23697806
- slx1: slx1delta (deletion, microscopy) PMID:20473289; slx1delta (deletion, microscopy) PMID:23697806
- vps1: vps1delta (deletion, microscopy) PMID:20473289; vps1delta (deletion, microscopy) PMID:23697806; vps1delta (deletion, cell growth assay) PMID:18088324
- his4: his4delta (deletion, microscopy) PMID:20473289; his4delta (deletion, microscopy) PMID:23697806
- brc1: brc1delta (deletion, microscopy) PMID:20473289; brc1delta (deletion, microscopy) PMID:23697806; brc1delta (deletion, cell growth assay) PMID:12618370; 1 more
- ach1: ach1delta (deletion, microscopy) PMID:20473289; ach1delta (deletion, microscopy) PMID:23697806
- mug137 (BAR adaptor protein Mug137): mug137delta (deletion, microscopy) PMID:20473289; mug137delta (deletion, microscopy) PMID:23697806
- thi9: thi9delta (deletion, microscopy) PMID:20473289; thi9delta (deletion, microscopy) PMID:23697806
- SPOM_SPCC330.07C (transporter): SPCC330.07cdelta (deletion, microscopy) PMID:20473289; SPCC330.07cdelta (deletion, microscopy) PMID:23697806
- fub1: fub1delta (deletion, microscopy) PMID:20473289; fub1delta (deletion, microscopy) PMID:23697806
- mug132: mug132delta (deletion, microscopy) PMID:20473289; mug132delta (deletion, microscopy) PMID:23697806
- cwf21: cwf21delta (deletion, microscopy) PMID:20473289; cwf21delta (deletion, microscopy) PMID:23697806
- SPOM_SPBC9B6.11C: SPBC9B6.11cdelta (deletion, microscopy) PMID:20473289; SPBC9B6.11cdelta (deletion, microscopy) PMID:23697806
- aca1 (L-azetidine-2-carboxylic acid acetyltransferase Aca1): aca1delta (deletion, microscopy) PMID:20473289; aca1delta (deletion, microscopy) PMID:23697806
- SPOM_SPCC1620.12C: SPCC1620.12cdelta (deletion, microscopy) PMID:20473289; SPCC1620.12cdelta (deletion, microscopy) PMID:23697806
- SPOM_SPAPB24D3.03: agm2delta (deletion, microscopy) PMID:20473289; agm2delta (deletion, microscopy) PMID:23697806
- SPOM_SPAC2F3.07C: SPAC2F3.07cdelta (deletion, microscopy) PMID:20473289; SPAC2F3.07cdelta (deletion, microscopy) PMID:23697806
- atg20: atg20delta (deletion, microscopy) PMID:20473289; atg20delta (deletion, microscopy) PMID:23697806
- pex8: pex8delta (deletion, microscopy) PMID:20473289; pex8delta (deletion, microscopy) PMID:23697806
- plb5: plb5delta (deletion, microscopy) PMID:20473289; plb5delta (deletion, microscopy) PMID:23697806
- fil1: fil1delta (deletion, microscopy) PMID:20473289; fil1delta (deletion, microscopy) PMID:23697806
- SPOM_SPBC1711.09C (SNARE-associated protein): SPBC1711.09cdelta (deletion, microscopy) PMID:20473289; SPBC1711.09cdelta (deletion, microscopy) PMID:23697806
- csr102: csr102delta (deletion, microscopy) PMID:20473289; csr102delta (deletion, microscopy) PMID:23697806
- SPOM_SPBC21C3.15C: SPBC21C3.15cdelta (deletion, microscopy) PMID:20473289; SPBC21C3.15cdelta (deletion, microscopy) PMID:23697806
- taz1: taz1delta (deletion, microscopy) PMID:20473289; taz1delta (deletion, microscopy) PMID:23697806
- rpl3001 (60S ribosomal protein eL30): rpl3001delta (deletion, microscopy) PMID:20473289; rpl3001delta (deletion, microscopy) PMID:23697806
- rps2602: rps2602delta (deletion, microscopy) PMID:20473289; rps2602delta (deletion, microscopy) PMID:23697806
- set3: set3delta (deletion, microscopy) PMID:20473289; set3delta (deletion, microscopy) PMID:23697806
- chk1: chk1::ura4 (disruption, Not assayed or wild type, microscopy) PMID:8497322; chk1delta (deletion, microscopy) PMID:20473289; chk1delta (deletion, microscopy) PMID:23697806
- cps3: cps3delta (deletion, microscopy) PMID:20473289; cps3delta (deletion, microscopy) PMID:23697806; cps3delta (deletion, cell growth assay) PMID:15797925
- mug115: mug115delta (deletion, microscopy) PMID:20473289; mug115delta (deletion, microscopy) PMID:23697806
- bem46: bem46delta (deletion, microscopy) PMID:20473289; bem46delta (deletion, microscopy) PMID:23697806
- hus5: hus5delta (deletion, microscopy) PMID:23697806
- cis4: cis4delta (deletion, microscopy) PMID:20473289; cis4delta (deletion, microscopy) PMID:23697806
- cph1: cph1delta (deletion, microscopy) PMID:20473289; cph1delta (deletion, microscopy) PMID:23697806
- SPOM_SPACUNK4.13C: ola2delta (deletion, microscopy) PMID:20473289; ola2delta (deletion, microscopy) PMID:23697806
- pdi3: pdi3delta (deletion, microscopy) PMID:20473289; pdi3delta (deletion, microscopy) PMID:23697806
- cox1101: cox1101delta (deletion, microscopy) PMID:20473289; cox1101delta (deletion, microscopy) PMID:23697806
- nth1: nth1delta (deletion, microscopy) PMID:20473289; nth1delta (deletion, microscopy) PMID:23697806
- ebp1: ebp1delta (deletion, microscopy) PMID:20473289; ebp1delta (deletion, microscopy) PMID:23697806
- shm1: shm1delta (deletion, microscopy) PMID:20473289; shm1delta (deletion, microscopy) PMID:23697806
- SPOM_SPACUNK4.09: SPACUNK4.09delta (deletion, microscopy) PMID:20473289; SPACUNK4.09delta (deletion, microscopy) PMID:23697806
- pan2: pan2delta (deletion, microscopy) PMID:20473289; pan2delta (deletion, microscopy) PMID:23697806
- SPOM_SPCC550.08: SPCC550.08delta (deletion, microscopy) PMID:20473289; SPCC550.08delta (deletion, microscopy) PMID:23697806
- SPOM_SPAC5D6.04: SPAC5D6.04delta (deletion, microscopy) PMID:20473289; SPAC5D6.04delta (deletion, microscopy) PMID:23697806
- cwf12: cwf12delta (deletion, microscopy) PMID:20473289; cwf12delta (deletion, microscopy) PMID:23697806
- est1: est1delta (deletion, microscopy) PMID:20473289; est1delta (deletion, microscopy) PMID:23697806
- rbm8: rbm8delta (deletion, microscopy) PMID:20473289; rbm8delta (deletion, microscopy) PMID:23697806
- orc5: orc5-H37 (amino_acid_mutation, Overexpression, cell growth assay) PMID:18414064
- SPOM_SPBCPT2R1.01C: SPBCPT2R1.01cdelta (deletion, microscopy) PMID:20473289; SPBCPT2R1.01cdelta (deletion, microscopy) PMID:23697806
- dnf1: dnf1delta (deletion, microscopy) PMID:20473289; dnf1delta (deletion, microscopy) PMID:23697806
- rad1: rad1delta (deletion, microscopy) PMID:20473289; rad1delta (deletion, microscopy) PMID:23697806; rad1delta (deletion, cell growth assay) PMID:12724426
- mmp1: mmp1delta (deletion, microscopy) PMID:20473289; mmp1delta (deletion, microscopy) PMID:23697806
- dbp7: dbp7delta (deletion, microscopy) PMID:20473289; dbp7delta (deletion, microscopy) PMID:23697806; dbp7delta (deletion, microscopy) PMID:42231506
- SPOM_SPAPB1A11.03: SPAPB1A11.03delta (deletion, microscopy) PMID:20473289; SPAPB1A11.03delta (deletion, microscopy) PMID:23697806
- dim1 (U4/U6-U5 snRNP complex subunit Dim1): dim1+ (wild_type, Overexpression, cell growth assay) PMID:9182666
- SPOM_SPAC10F6.15: SPAC10F6.15delta (deletion, microscopy) PMID:20473289; SPAC10F6.15delta (deletion, microscopy) PMID:23697806
- psp3: psp3delta (deletion, microscopy) PMID:20473289; psp3delta (deletion, microscopy) PMID:23697806
- rrp7: rrp7delta (deletion, microscopy) PMID:20473289; rrp7delta (deletion, microscopy) PMID:23697806
- etd1: etd1-1 (unknown, Not assayed or wild type, cell growth assay) PMID:7845361; etd1delta (deletion, cell growth assay) PMID:19736319
- mkh1 (MEK kinase (MEKK) Mkh1): mkh1delta (deletion, microscopy) PMID:20473289; mkh1delta (deletion, cell growth assay) PMID:27168121; mkh1delta (deletion, cell growth assay) PMID:18793338
- ptc2: ptc2::ura4+ (disruption, Not assayed or wild type, cell growth assay) PMID:7859738; ptc2delta (deletion, microscopy) PMID:20473289; ptc2delta (deletion, microscopy) PMID:23697806
- duf8901 (cobalt/nickel-dependent phosphatase): duf8901delta (deletion, microscopy) PMID:20473289; duf8901delta (deletion, microscopy) PMID:23697806
- emp46: emp43delta (deletion, microscopy) PMID:20473289; emp43delta (deletion, microscopy) PMID:23697806
- put4: put4delta (deletion, microscopy) PMID:20473289; put4delta (deletion, microscopy) PMID:23697806
- dcd1 (deoxycytidylate deaminase): dcd1delta (deletion, microscopy) PMID:20473289; dcd1delta (deletion, microscopy) PMID:23697806
- les1: les1delta (deletion, microscopy) PMID:20473289; les1delta (deletion, microscopy) PMID:23697806
- git3: git3delta (deletion, microscopy) PMID:20473289; git3delta (deletion, microscopy) PMID:23697806
- ipk1: ipk1delta (deletion, microscopy) PMID:20473289; ipk1delta (deletion, microscopy) PMID:23697806
- cbf12: cbf12delta (deletion, microscopy) PMID:20473289; cbf12delta (deletion, microscopy) PMID:23697806
- ppr2 (PPR repeat-containing protein Ppr2): ppr2delta (deletion, microscopy) PMID:20473289; ppr2delta (deletion, microscopy) PMID:23697806
- SPOM_SPBC15D4.13C: SPBC15D4.13cdelta (deletion, microscopy) PMID:20473289; SPBC15D4.13cdelta (deletion, microscopy) PMID:23697806
- SPOM_SPBC947.06C: SPBC947.06cdelta (deletion, microscopy) PMID:20473289; SPBC947.06cdelta (deletion, microscopy) PMID:23697806
- utp502: utp502delta (deletion, microscopy) PMID:20473289; utp502delta (deletion, microscopy) PMID:23697806
- SPOM_SPCC569.05C: SPCC569.05cdelta (deletion, microscopy) PMID:20473289; SPCC569.05cdelta (deletion, microscopy) PMID:23697806
- ubp5: ubp5delta (deletion, microscopy) PMID:20473289; ubp5delta (deletion, microscopy) PMID:23697806
- SPOM_SPBC1711.15C: SPBC1711.15cdelta (deletion, microscopy) PMID:20473289; SPBC1711.15cdelta (deletion, microscopy) PMID:23697806
- urk1: urk1delta (deletion, microscopy) PMID:20473289; urk1delta (deletion, microscopy) PMID:23697806
- prm1: prm1delta (deletion, microscopy) PMID:20473289; prm1delta (deletion, microscopy) PMID:23697806; prm1delta (deletion, cell growth assay) PMID:16615890
- ubc1: ubc1delta (deletion, microscopy) PMID:20473289; ubc1delta (deletion, microscopy) PMID:23697806
- SPOM_SPCC622.14: SPCC622.14delta (deletion, microscopy) PMID:20473289; SPCC622.14delta (deletion, microscopy) PMID:23697806
- SPOM_SPBPJ4664.05: aig1delta (deletion, microscopy) PMID:20473289; aig1delta (deletion, microscopy) PMID:23697806
- gsf2: gsf2delta (deletion, microscopy) PMID:20473289; gsf2delta (deletion, microscopy) PMID:23697806
- zrt1: zrt1delta (deletion, microscopy) PMID:20473289; zrt1delta (deletion, microscopy) PMID:23697806
- gsk31: gsk31delta (deletion, microscopy) PMID:20473289; gsk31delta (deletion, microscopy) PMID:23697806
- SPOM_SPCC569.01C: SPCC569.01cdelta (deletion, microscopy) PMID:20473289; SPCC569.01cdelta (deletion, microscopy) PMID:23697806; SPCC569.01cdelta (deletion, cell growth assay) PMID:16615890
- SPOM_SPAC15A10.07: SPAC15A10.07delta (deletion, microscopy) PMID:20473289; SPAC15A10.07delta (deletion, microscopy) PMID:23697806
- spt7: spt7delta (deletion, microscopy) PMID:20473289; spt7delta (deletion, microscopy) PMID:23697806; spt7delta (deletion, cell growth assay) PMID:21642955
- git1: git1delta (deletion, microscopy) PMID:20473289; git1delta (deletion, microscopy) PMID:23697806
- apl2: apl2delta (deletion, microscopy) PMID:20473289; apl2delta (deletion, microscopy) PMID:23697806
- gcd1: gcd1delta (deletion, microscopy) PMID:20473289; gcd1delta (deletion, microscopy) PMID:23697806
- abz2: abz2delta (deletion, microscopy) PMID:20473289; abz2delta (deletion, microscopy) PMID:23697806
- izh3: izh3delta (deletion, microscopy) PMID:20473289; izh3delta (deletion, microscopy) PMID:23697806
- nup131 (nucleoporin, WD repeat Nup131): nup131delta (deletion, microscopy) PMID:20473289; nup131delta (deletion, microscopy) PMID:23697806
- rec6: rec6delta (deletion, microscopy) PMID:20473289; rec6delta (deletion, microscopy) PMID:23697806; rec6delta (deletion, cell growth assay) PMID:8005432
- exo1: exo1-1::ura4 (disruption, Not assayed or wild type, cell growth assay) PMID:7855597; exo1delta (deletion, microscopy) PMID:20473289; exo1delta (deletion, microscopy) PMID:23697806; 1 more
- srb11 (cyclin CycC-like Srb mediator subunit Srb11): srb11delta (deletion, microscopy) PMID:20473289; srb11delta (deletion, microscopy) PMID:23697806
- kap104: kap104delta (deletion, microscopy) PMID:20473289; kap104delta (deletion, cell growth assay) PMID:15116432
- SPOM_SPCC1235.01: SPCC1235.01delta (deletion, microscopy) PMID:23697806
- mef2: gfm2delta (deletion, microscopy) PMID:20473289; gfm2delta (deletion, microscopy) PMID:23697806
- ale1: ale1delta (deletion, microscopy) PMID:20473289; ale1delta (deletion, microscopy) PMID:23697806
- mug20: mug20delta (deletion, microscopy) PMID:20473289; mug20delta (deletion, microscopy) PMID:23697806; mug20delta (deletion, cell growth assay) PMID:16615890
- mcp6: mcp6delta (deletion, microscopy) PMID:20473289; mcp6delta (deletion, microscopy) PMID:23697806; mcp6delta (deletion, cell growth assay) PMID:12618370
- pal1: pal1delta (deletion, microscopy) PMID:20473289; pal1delta (deletion, microscopy) PMID:23697806
- spn6: spn6delta (deletion, microscopy) PMID:20473289; spn6delta (deletion, microscopy) PMID:23697806; spn6delta (deletion, cell growth assay) PMID:20123972
- dph3: dph3delta (deletion, microscopy) PMID:20473289; dph3delta (deletion, microscopy) PMID:23697806
- SPOM_SPAPB2B4.06: SPAPB2B4.06delta (deletion, microscopy) PMID:20473289; SPAPB2B4.06delta (deletion, microscopy) PMID:23697806
- SPOM_SPAPB1A11.02: SPAPB1A11.02delta (deletion, microscopy) PMID:20473289; SPAPB1A11.02delta (deletion, microscopy) PMID:23697806
- plp1: plp1delta (deletion, microscopy) PMID:20473289; plp1delta (deletion, microscopy) PMID:23697806
- sib1 (ferrichrome synthetase Sib1): sib1delta (deletion, microscopy) PMID:20473289; sib1delta (deletion, microscopy) PMID:23697806
- mug62 (acetyl-CoA biosynthesis protein): mug62delta (deletion, microscopy) PMID:20473289; mug62delta (deletion, microscopy) PMID:23697806
- lmb1: lmb1delta (deletion, microscopy) PMID:20473289; lmb1delta (deletion, microscopy) PMID:23697806
